KIF5A
Homo sapiens, Harmonizome dataset Pathway Commons Protein-Protein Interactions

kinesin family member 5A. This gene encodes a member of the kinesin family of proteins. Members of this family are part of a multisubunit complex that functions as a microtubule motor in intracellular organelle transport. Mutations in this gene cause autosomal dominant spastic paraplegia 10. [provided by RefSeq, Jul 2008] (NCBI Entrez Gene Database, 3798)

Link: http://www.ncbi.nlm.nih.gov/gene/3798
Set type: interacting protein
Association: protein-protein associations from low-throughput or high-throughput protein-protein interaction data
Measurement: association by data aggregation

Genes (477):
AARS1, ABCD1, ACLY, ACOT8, ACTB, ACTG1, ACTG2, ACTN1, ACTN2, ACTN3, ACTN4, ACTR1A, ADD1, ADK, AFG3L2, AGPAT5, AHCY, AIMP1, AKR7A2, ALAD, ALDH18A1, ALDH1L2, ALDH2, ANKRD27, ANXA1,
ANXA11, ANXA4, ANXA6, ANXA7, AP1B1, AP2A2, AP2B1, AP3B1, AP3S1, APEH, APOL2, ARF1, ARF4, ARHGAP4, ARHGEF2, ARHGEF7, ARPC3, ATAD1, ATAD3A, ATAD3C, ATG7, ATL3, ATP1A1, ATP1A2, ATP1A3,
ATP1A4, ATP2A1, ATP2A2, ATP2A3, ATP2B1, ATP2B2, ATP2B3, ATP2B4, ATP4A, ATP5F1B, ATP6V1A, ATP6V1B2, ATP6V1H, ATXN10, BABAM2, BAG6, BUB3, BZW1, BZW2, CAMK2D, CAND1, CANX, CAP1, CAPN2, CAPZA1,
CARD9, CARS1, CAT, CCT2, CCT3, CCT5, CCT6A, CCT7, CCT8, CD9, CDC37, CDC42, CDC42BPB, CFL1, CHI3L1, CKAP4, CLGN, CLINT1, CLTC, CNOT10, CNOT11, CNOT3, COLGALT1, COPA, COPB1,
COPB2, COPE, COPG1, COPG2, COPZ1, CORO7, CPSF6, CPT1A, CSDE1, CSE1L, CST4, CSTF3, CTPS1, CTPS2, CUL4A, CUL4B, CYFIP1, CYFIP2, CYRIA, CYRIB, DARS1, DCTN2, DDB1, DDOST, DHCR24,
DHCR7, DHX15, DHX9, DLST, DNAJA1, DNAJA2, DNAJC9, DNM1, DNM1L, DNM2, DNM3, DOCK1, DOCK5, DOCK8, DPYSL2, DTNB, DYNC1I2, DYNC1LI2, EEF1D, EEF1G, EEF2, EFTUD2, EIF3B, EIF3D, EIF3F,
EIF3H, EIF4A1, EIF4A2, EIF4G1, EIF4G3, ELMO2, EPB41, EPB41L2, ERGIC3, ERLIN1, ERLIN2, ESYT1, ESYT2, EXOC1, EXOC5, EZR, FAF2, FAR1, FASN, FDFT1, FKBP8, FLNA, FLNB, FLNC, G3BP1,
GALK1, GARS1, GART, GBE1, GET3, GFPT1, GFPT2, GMPS, GNA12, GNA13, GNAI2, GNAI3, GNAL, GNAO1, GNAS, GNAT3, GRK2, GRK3, HADHA, HADHB, HARS1, HAT1, HEATR3, HLA-A, HLA-DPA1,
HLA-DPB1, HLA-DQA1, HLA-DQA2, HLA-DQB1, HLA-DQB2, HLA-DRA, HLA-DRB1, HLA-DRB3, HLA-DRB4, HLA-DRB5, HNRNPD, HNRNPH1, HNRNPM, HNRNPR, HSP90AA1, HSP90AA2P, HSP90AA4P, HSP90AB1, HSP90AB2P, HSP90AB4P, HSP90B1, HSPA9, HSPD1, IARS1, IDH1,
IDH2, IFT54, IKBIP, IKBKB, IKBKG, ILF3, ILKAP, IMMT, IMPDH2, IPO5, IPO7, IPO8, IPO9, IQGAP1, IQGAP2, ITGB2, ITSN1, KARS1, KCNE3, KCTD12, KHSRP, KIF11, KIF5B, KIF5C, KLC1,
KLC2, KLC3, KLC4, KPNB1, KTN1, LANCL1, LARS1, LCP1, LDHA, LIMS1, LMAN2, LPCAT1, LPCAT2, LRPPRC, LRRC8C, M6PR, MAP4K4, MAPK1, MARCKS, MARS1, MCM2, MCM4, MCM6, MDM2, MOGS,
MSH2, MSN, MTA2, MX1, MYH14, MYH9, MYL12A, MYL12B, MYL6, MYL6B, MYO1D, MYO1E, MYO1F, NAP1L4, NCAPG, NCKAP1L, NCOA2, NCSTN, NDUFS1, NEK9, NIBAN1, NOMO1, NONO, NRDC, NSF,
NUCLEOLIN, NUDC, OGDH, OGDHL, OLA1, OPLAH, OTULINL, PABPC1, PABPC3, PABPC4, PAICS, PCBD1, PCBP1, PCBP2, PDCD6IP, PDHA1, PDHB, PDIA6, PFKL, PFKM, PFKP, PHACTR4, PHGDH, PIN1, PIP,
PITPNB, PLA2G4A, PLAA, PLIN3, PLOD1, PLS1, PLS3, POLD1, PPA2, PPP1CA, PPP1CB, PPP1CC, PPP2CB, PPP2R2A, PPT1, PRKACA, PRKACB, PRKAG1, PRKCD, PRKDC, PRMT1, PRMT5, PRR4, PSMC3, PSMC4,
PSMC5, PSMC6, PSMD1, PSMD11, PSMD12, PSMD13, PSMD14, PSMD2, PSMD3, PSMD6, PSMD7, PTK2B, QARS, RAB11A, RAB1A, RAB5A, RAB5B, RAB5C, RAB7A, RAB8A, RAC1, RAC2, RACK1, RAPGEF2, RARS1,
RBBP4, RHOC, RNH1, RNPEP, RPLP0, RPS6KA1, RPS6KA2, RPS6KA3, RRM1, RXRB, S100A9, SAR1B, SART3, SCAMP3, SCCPDH, SCFD2, SCYL1, SDHA, SEC23B, SEC63, SEPTIN11, SEPTIN2, SEPTIN7, SEPTIN9, SERPINB8,
SERPINH1, SF3A1, SFXN3, SH3BP1, SLC1A5, SLC25A12, SLC25A13, SLC25A24, SLC3A2, SLC7A5, SLK, SMARCB1, SMN2, SNX2, SORBS1, SPTAN1, SPTBN1, SQOR, SRP14, SRP68, SRP72, SRPRA, SSRP1, STAT3, STAU1,
STX7, STXBP2, SUN2, SURF4, SYNCRIP, TARS1, TECR, TIMM50, TK1, TMPO, TNPO1, TNPO2, TP53BP2, TPP1, TRAK1, TRAP1, TRIM26, TRIM28, TRIP13, TSG101, TUBAL3, TUBB1, TUBB3, TUBB4A, TUBB8,
TUFM, UBA1, UBA7, UBC, UBE3C, UQCRC2, USP15, VARS1, VCP, VDAC2, VPS35, VPS4B, VSNL1, VTA1, WASF2, WASHC5, WDR77, XPO1, XPO4, XPO7, XPOT, XRCC4, XRCC5, XRCC6, YAP1,
ZMPSTE24, ZWILCH
